Organism: Drosophila melanogaster
Source: Alliance of Genome Resources curated wild-type expression

Genes expressed here (1):
- Act79B (Actin 79B): (adult stage, in situ reporter) PMID:9272440

Structure: muscle cell of abdominal 1 dorsal longitudinal muscle
Any muscle cell (FBbt:00005074) that is part of some abdominal 1 dorsal longitudinal muscle (FBbt:00058967).
Identifier: FBbt:00003448
Parent terms: is a adult somatic muscle cell of abdomen; part of abdominal 1 dorsal longitudinal muscle
